Organism: Homo sapiens
Source: miEAA, GO Annotations indirect mature

microRNAs (297):
hsa-miR-7154-3p, hsa-miR-6730-5p, hsa-miR-615-3p, hsa-miR-3122, hsa-miR-6803-5p, hsa-miR-3605-5p, hsa-miR-4324, hsa-miR-2467-3p, hsa-miR-6833-3p, hsa-miR-4306, hsa-miR-3934-5p, hsa-miR-6825-5p, hsa-miR-503-5p, hsa-miR-3619-3p, hsa-let-7c-5p, hsa-miR-4436a, hsa-miR-4716-3p, hsa-miR-4770, hsa-miR-5196-5p, hsa-miR-548ah-5p, hsa-miR-519d-3p, hsa-miR-5699-5p, hsa-miR-6511a-5p, hsa-miR-543, hsa-miR-4533,
hsa-miR-29c-3p, hsa-miR-6797-5p, hsa-miR-6747-5p, hsa-miR-25-3p, hsa-miR-5698, hsa-miR-1233-5p, hsa-miR-124-3p, hsa-miR-7114-5p, hsa-miR-4719, hsa-miR-6878-5p, hsa-miR-505-3p, hsa-miR-18a-3p, hsa-miR-3913-5p, hsa-miR-34c-5p, hsa-miR-6836-5p, hsa-miR-6739-5p, hsa-miR-34a-5p, hsa-miR-6809-3p, hsa-miR-940, hsa-miR-5001-5p, hsa-miR-21-5p, hsa-miR-562, hsa-miR-4318, hsa-miR-98-5p, hsa-miR-4640-5p,
hsa-miR-7162-5p, hsa-miR-24-3p, hsa-miR-4786-3p, hsa-miR-4781-5p, hsa-miR-4504, hsa-miR-8485, hsa-miR-193b-3p, hsa-miR-4753-3p, hsa-miR-3612, hsa-miR-6751-5p, hsa-miR-877-3p, hsa-miR-3978, hsa-miR-4725-3p, hsa-miR-106b-5p, hsa-miR-3665, hsa-miR-7110-5p, hsa-miR-450a-1-3p, hsa-miR-7109-5p, hsa-miR-495-3p, hsa-miR-185-5p, hsa-miR-4455, hsa-miR-4433b-3p, hsa-miR-3911, hsa-miR-1827, hsa-miR-4251,
hsa-miR-4668-5p, hsa-miR-4776-5p, hsa-miR-514b-3p, hsa-miR-17-5p, hsa-miR-203a-5p, hsa-miR-29a-3p, hsa-miR-7-2-3p, hsa-miR-519a-3p, hsa-miR-569, hsa-miR-6808-5p, hsa-miR-6847-5p, hsa-miR-6752-5p, hsa-miR-146b-5p, hsa-miR-7853-5p, hsa-miR-129-5p, hsa-miR-145-5p, hsa-miR-6873-3p, hsa-miR-92a-3p, hsa-miR-2276-3p, hsa-miR-4498, hsa-miR-3150b-3p, hsa-miR-6804-5p, hsa-miR-4272, hsa-miR-769-3p, hsa-miR-4716-5p,
hsa-miR-6780b-5p, hsa-miR-6871-3p, hsa-miR-630, hsa-let-7i-5p, hsa-miR-6785-5p, hsa-miR-3620-5p, hsa-miR-6745, hsa-miR-874-5p, hsa-miR-6895-5p, hsa-miR-6856-5p, hsa-miR-3689c, hsa-miR-130a-3p, hsa-let-7b-5p, hsa-miR-6722-3p, hsa-miR-221-3p, hsa-miR-412-3p, hsa-miR-4257, hsa-miR-4693-5p, hsa-miR-2278, hsa-miR-125a-3p, hsa-miR-625-5p, hsa-miR-4451, hsa-miR-483-5p, hsa-miR-29b-3p, hsa-miR-5688,
hsa-miR-4768-5p, hsa-miR-4434, hsa-miR-3927-3p, hsa-miR-3942-3p, hsa-miR-16-5p, hsa-miR-4500, hsa-miR-5192, hsa-miR-4525, hsa-miR-125a-5p, hsa-miR-1184, hsa-miR-6859-5p, hsa-miR-6770-5p, hsa-miR-939-5p, hsa-miR-4747-5p, hsa-miR-6829-5p, hsa-miR-548j-3p, hsa-miR-4458, hsa-miR-6831-5p, hsa-miR-6842-5p, hsa-miR-5091, hsa-miR-4728-5p, hsa-miR-4800-5p, hsa-miR-7847-3p, hsa-miR-4675, hsa-miR-3689b-3p,
hsa-miR-4741, hsa-miR-488-3p, hsa-miR-5739, hsa-miR-4424, hsa-miR-2392, hsa-miR-146b-3p, hsa-miR-3153, hsa-miR-8075, hsa-miR-892a, hsa-miR-6894-5p, hsa-miR-7111-5p, hsa-miR-4656, hsa-miR-30b-3p, hsa-miR-298, hsa-miR-1587, hsa-miR-4271, hsa-miR-218-5p, hsa-miR-4709-5p, hsa-miR-1305, hsa-miR-6893-5p, hsa-miR-6794-5p, hsa-miR-650, hsa-miR-1909-3p, hsa-miR-130b-5p, hsa-miR-519b-3p,
hsa-miR-7110-3p, hsa-miR-767-5p, hsa-miR-765, hsa-miR-9-5p, hsa-miR-143-3p, hsa-miR-744-5p, hsa-miR-3689a-3p, hsa-miR-6832-5p, hsa-miR-6088, hsa-miR-5681a, hsa-miR-4653-3p, hsa-miR-519c-3p, hsa-miR-149-3p, hsa-miR-6779-5p, hsa-miR-6883-5p, hsa-miR-363-5p, hsa-miR-548aj-3p, hsa-miR-99a-5p, hsa-miR-6746-5p, hsa-miR-766-5p, hsa-miR-498-5p, hsa-miR-8070, hsa-miR-4468, hsa-miR-6814-5p, hsa-miR-20b-5p,
hsa-let-7a-5p, hsa-miR-6132, hsa-miR-1343-5p, hsa-miR-5047, hsa-miR-764, hsa-miR-106a-5p, hsa-miR-335-5p, hsa-miR-3689d, hsa-miR-548x-3p, hsa-miR-4492, hsa-miR-628-5p, hsa-miR-3609, hsa-let-7d-5p, hsa-miR-6817-3p, hsa-miR-544a, hsa-miR-1273h-5p, hsa-miR-93-5p, hsa-miR-5682, hsa-miR-3185, hsa-miR-181a-5p, hsa-miR-184, hsa-miR-6870-5p, hsa-miR-637, hsa-miR-4660, hsa-miR-6758-5p,
hsa-miR-762, hsa-miR-6880-5p, hsa-miR-4665-5p, hsa-miR-3179, hsa-miR-4723-5p, hsa-miR-7106-5p, hsa-miR-548ah-3p, hsa-let-7e-5p, hsa-miR-516b-3p, hsa-miR-1253, hsa-miR-26b-5p, hsa-miR-548aq-3p, hsa-miR-3125, hsa-miR-140-5p, hsa-miR-6090, hsa-miR-1910-3p, hsa-miR-224-5p, hsa-miR-1301-3p, hsa-miR-526b-3p, hsa-miR-4524a-3p, hsa-miR-324-5p, hsa-miR-3202, hsa-miR-758-3p, hsa-miR-29a-5p, hsa-miR-105-5p,
hsa-miR-455-3p, hsa-miR-6760-5p, hsa-miR-6780a-5p, hsa-miR-6778-5p, hsa-miR-6799-5p, hsa-miR-6851-5p, hsa-miR-5703, hsa-miR-1275, hsa-miR-4726-5p, hsa-miR-100-5p, hsa-miR-20a-5p, hsa-miR-6808-3p, hsa-miR-133a-3p, hsa-miR-4516, hsa-miR-7-1-3p, hsa-miR-7159-5p, hsa-miR-140-3p, hsa-miR-548ae-3p, hsa-miR-29b-1-5p, hsa-miR-548am-3p, hsa-miR-6515-5p, hsa-miR-4736, hsa-miR-6733-5p, hsa-miR-4779, hsa-miR-5000-3p,
hsa-miR-335-3p, hsa-miR-4784, hsa-miR-30b-5p, hsa-miR-1249-5p, hsa-miR-516a-3p, hsa-miR-139-3p, hsa-miR-4644, hsa-miR-5582-3p, hsa-miR-6513-5p, hsa-miR-6885-3p, hsa-let-7g-5p, hsa-let-7f-5p, hsa-miR-4772-3p, hsa-miR-887-5p, hsa-miR-5010-5p, hsa-miR-130b-3p, hsa-miR-421, hsa-miR-6079, hsa-miR-542-3p, hsa-miR-514a-3p, hsa-miR-5008-5p, hsa-miR-3916

microRNA set: platelet-derived growth factor binding (GO:0048407)
